Organism: Rattus norvegicus
Source: Rat Genome Database disease ontology annotations
Further genes annotated only to more specific terms: 10777
Evidence codes: ISO sequence orthology

Genes annotated directly (24):
- Bap1 (BRCA1 associated deubiquitinase 1): ISO from CTD PMID:25231345
- Cdkn1b (cyclin-dependent kinase inhibitor 1B): ISO from CTD PMID:16391232
- Csf3 (colony stimulating factor 3): ISO from CTD PMID:9774950
- Ctnnb1 (catenin beta 1): ISO PMID:17072826
- Flt1 (Fms related receptor tyrosine kinase 1): ISO PMID:15823121
- H19 (H19 imprinted maternally expressed transcript): disease progression, ISO PMID:15618002
- Hmga1 (high mobility group AT-hook 1): ISO from CTD PMID:18645019
- Hoxb9 (homeo box B9): ISO from CTD PMID:27182052
- Inhba (inhibin subunit beta A): ISO from CTD PMID:22228119
- Kras (KRAS proto-oncogene, GTPase): ISO from CTD PMID:17325976
- Nkx2-1 (NK2 homeobox 1): ISO PMID:17504987
- Notch1 (notch receptor 1): ISO from ClinVar PMID:25741868
- Palb2 (partner and localizer of BRCA2): ISO from ClinVar PMID:17200668
- Pdgfra (platelet derived growth factor receptor alpha): ISO PMID:17049587
- Pms2 (PMS1 homolog 2, mismatch repair system component): ISO from ClinVar PMID:17576681
- Pole (DNA polymerase epsilon, catalytic subunit): ISO from ClinVar PMID:28492532
- Prom1 (prominin 1): ISO from CTD PMID:21919130
- Psmb9 (proteasome 20S subunit beta 9): ISO PMID:11782352
- Pten (phosphatase and tensin homolog): ISO from ClinVar
- Ret (ret proto-oncogene): ISO from ClinVar PMID:25741868
- Rhbdf2 (rhomboid 5 homolog 2): ISO from ClinVar PMID:28492532
- Rp1 (RP1, axonemal microtubule associated): ISO from ClinVar PMID:11527933
- Smad3 (SMAD family member 3): ISO from CTD PMID:22228119
- Tert (telomerase reverse transcriptase): ISO PMID:17273731

Disease: Uterine Neoplasms
Tumors or cancer of the UTERUS.
Identifier: DOID:9004268
Synonyms: neoplasm of uterus; tumour of uterus; uterine neoplasm; uterine tumor; uterus neoplasm; uterus neoplasms
Parent terms: is a uterine disease; is a Female Genital Neoplasms
Child terms with annotated genes: uterine benign neoplasm (35); uterine cancer (10753); Uterine Cervical Neoplasms (6259); Hereditary Leiomyomatosis and Renal Cell Cancer (2); Endometrial Neoplasms (8139)
